# farnesal dehydrogenase (NAD+) activity

Organism: Mus musculus
Source: Gene Ontology annotations
Aspect: molecular function
Evidence codes: IEA electronic annotation; ISO sequence orthology; ISS sequence or structural similarity

Catalysis of the reaction: (2E,6E)-farnesal + NAD+ + H2O = (2E,6E)-farnesoate + NADH + 2 H+.

Genes annotated directly (1):
- Aldh3a2 (aldehyde dehydrogenase family 3, subfamily A2): enables, IEA; ISS; ISO

Identifier: GO:0120553
Parent terms: is a aldehyde dehydrogenase (NAD+) activity
